# increased prostate gland ventral lobe weight

Organism: Mus musculus
Source: Mouse Genome Informatics, Mammalian Phenotype annotations of single-gene genotypes

increase in the average weight of the rodent prostate lobe that is located below the ventral aspect of the bladder neck

Genes whose perturbation gives this phenotype (2):
- Prlr (prolactin receptor): Prlr<tm1Cnp>/Prlr<tm1Cnp> PMID:12810576
- Cyp19a1 (cytochrome P450, family 19, subfamily a, polypeptide 1): Cyp19a1<tm1Esi>/Cyp19a1<tm1Esi> PMID:11356695

Identifier: MP:0031364
Synonyms: increased ventral prostate lobe weight; increased VP weight
Parent terms: is a abnormal prostate gland weight; is a enlarged prostate gland ventral lobe
